# cochlea development (GO:0090102)

Organism: Homo sapiens
Source: miEAA, GO Annotations indirect mature

microRNAs (60):
hsa-let-7i-5p, hsa-miR-1-3p, hsa-miR-100-5p, hsa-miR-10a-5p, hsa-miR-1207-5p, hsa-miR-1226-3p, hsa-miR-1227-3p, hsa-miR-1237-5p, hsa-miR-1296-5p, hsa-miR-1321, hsa-miR-145-5p, hsa-miR-155-5p, hsa-miR-203a-3p, hsa-miR-210-3p, hsa-miR-2277-5p, hsa-miR-30b-5p, hsa-miR-31-5p, hsa-miR-3148, hsa-miR-3184-5p, hsa-miR-335-5p, hsa-miR-34a-5p, hsa-miR-423-3p, hsa-miR-423-5p, hsa-miR-4270, hsa-miR-4441,
hsa-miR-4488, hsa-miR-455-5p, hsa-miR-4649-5p, hsa-miR-4688, hsa-miR-4697-5p, hsa-miR-4739, hsa-miR-4756-5p, hsa-miR-4763-3p, hsa-miR-486-3p, hsa-miR-498-5p, hsa-miR-500a-5p, hsa-miR-501-3p, hsa-miR-5090, hsa-miR-5189-3p, hsa-miR-561-5p, hsa-miR-570-3p, hsa-miR-615-3p, hsa-miR-6721-5p, hsa-miR-6729-5p, hsa-miR-6743-5p, hsa-miR-6754-5p, hsa-miR-6775-5p, hsa-miR-6795-3p, hsa-miR-6805-5p, hsa-miR-6826-3p,
hsa-miR-6830-5p, hsa-miR-6887-3p, hsa-miR-7106-5p, hsa-miR-7154-5p, hsa-miR-744-5p, hsa-miR-766-5p, hsa-miR-8060, hsa-miR-8080, hsa-miR-9-3p, hsa-miR-99a-5p
